Organism: Saccharomyces cerevisiae
Source: YeastEnrichr library GO Cellular Component 2018
Set type: genes annotated to a Gene Ontology cellular component

Genes (64):
SOD1, YNK1, PTC6, UPS2, PTC5, COX17, CYT2, CMC4, PRD1, MIA40, ISA2, ERV1, UPS3, MPM1, PDX3, NCE103, MIX23, MTF1, CYM1, ATP23, SUE1, FOL1, QCR6, COX19, CCP1,
DIC1, MDM35, MIX17, TRX1, GPM1, TIM13, COA6, HYR1, ADK1, COX11, CYB2, ORT1, MGM1, COX14, SCO2, CMC2, SDH7, PET191, RIB4, COA4, CPR1, MRX18, HOT13, POT1, RIB3,
COX12, CPR3, TRR1, CYC7, OMS1, CYC1, DRE2, MIX14, PET127, CMC1, MCR1, CYC3, HMF1, UPS1

Gene list: mitochondrial envelope (GO:0005740)
